GO term: intrinsic apoptotic signaling pathway
Species: Rattus norvegicus
Database: Gene Ontology annotations
Description: The series of molecular signals in which an intracellular signal is conveyed to trigger the apoptotic death of a cell. The pathway starts with reception of an intracellular signal (e.g. DNA damage, endoplasmic reticulum stress, oxidative stress etc.), and ends when the execution phase of apoptosis is triggered. The intrinsic apoptotic signaling pathway is crucially regulated by permeabilization of the mitochondrial outer membrane (MOMP).
Identifier: GO:0097193
Synonyms: intrinsic apoptotic pathway; intrinsic apoptotic signalling pathway; mitochondrial-mediated apoptotic pathway
Parent terms: is a intracellular signal transduction; is a apoptotic signaling pathway
Child terms with annotated genes: intrinsic apoptotic signaling pathway in response to osmotic stress (2); intrinsic apoptotic signaling pathway in response to DNA damage (74); intrinsic apoptotic signaling pathway in response to oxidative stress (24); intrinsic apoptotic signaling pathway in response to endoplasmic reticulum stress (37); intrinsic apoptotic signaling pathway by p53 class mediator (52); intrinsic apoptotic signaling pathway in response to hypoxia (3); intrinsic apoptotic signaling pathway in response to nitrosative stress (1)
Aspect: biological process
Evidence codes: IBA biological aspect of ancestor; IEA electronic annotation; IMP mutant phenotype; ISO sequence orthology; ISS sequence or structural similarity

Genes annotated directly (11):
- Bax (BCL2 associated X, apoptosis regulator): involved in, ISS; ISO
- Mllt11 (MLLT11, transcription factor 7 cofactor): involved in, ISS; IEA
- Cdkn1a (cyclin-dependent kinase inhibitor 1A): involved in, IEA
- Bad (BCL2-associated agonist of cell death): involved in, ISS; ISO
- Diablol1 (diablo, IAP-binding mitochondrial protein like 1): involved in, IEA
- Coa8 (cytochrome c oxidase assembly factor 8): acts upstream of or within, ISO | involved in, IEA
- Clu (clusterin): involved in, ISS; ISO
- Casp12 (caspase 12): involved in, IMP (part of cellular response to amyloid-beta) PMID:10638761; IMP PMID:17083921; IEA
- Diablo (diablo, IAP-binding mitochondrial protein): involved in, IEA
- Htra2 (HtrA serine peptidase 2): acts upstream of or within, ISO | involved in, IEA
- Lgals12 (galectin 12): acts upstream of or within, ISO | involved in, IBA

Genes annotated directly: involved in, ISO (9):
Laptm5, Ddx3x, Bak1, Plscr1, Sirt1, Casp4, Siva1, Nol3, Pmaip1

Genes annotated directly: involved in, IBA (4):
Ifi27, Nlrp1a, Nlrp1b, Pycard

Genes annotated directly: involved in, IEA; ISO (4):
Bbc3, Casp3, Casp9, Hip1r

Genes annotated directly: acts upstream of or within, ISO (6):
Bnip3, Hras, Msh6, Nbn, Prkca, Sgpp1

Shown not to apply (1):
- Siva1 : involved in, ISO

Further genes annotated to more specific terms (128):
Wwox, Casp2, Tmem109, Bcl2l10, Ero1a, Apaf1, Nfatc4, Tmbim6, E2f1, Chek2, Cyp1b1, Rps27l, Gsk3b, Zfp385b, Epha2, Casp6, Pdk1, Cuedc2, Dyrk2, Snw1, Ern2, Hipk2, Aifm1, Prkdc, Ercc6,
Stk24, Hint1, Bcl2l2, Selenok, Rnf7, Ikbke, Eif2ak3, Atf4, Chac1, Ep300, Crip1, Hmox1, Tp53bp2, Xpa, Xbp1, Jmy, Mcl1, Ddx5, Mapt, Bok, Perp, Ier3, Map3k5, Scn2a, Cdip1,
E2f2, Bcl3, Stk11, Zfp622, Atp2a3, Ins2, Msh2, Shisa5, Ppp1r13b, Fhit, Usp28, Gskip, Polb, Pdk2, Tnfrsf1b, Brca2, Hipk1, Phlda3, Hic1, Mybbp1a, Tp73, Myc, Mbd4, AABR07005775.1, Qrich1,
Tp53, Bcl2l11, Daxx, Arl6ip5, Tnf, Sfn, Tmem117, Uaca, Aldh2, Brsk2, Atf2, Atp2a1, Ddit4, Mlh1, Itpr1, Pik3r1, Dnajc10, Ddit3, Jak2, Ei24, Eda2r, Sod2, Fnip2, Rnf186, Ercc2,
Brca1, Stk25, Bag6, Moap1, Dab2ip, Tp63, Atad5, Bcl2, Pou4f1, Map2k4, Topors, Gpx1, Bcl2l1, Trib3, Cebpb, Ern1, Pdcd10, Pcbp4, Ppp2r5c, Aen, Pml, Mael, Bcl2a1, Melk, Rrp8,
Tnfrsf1a, Atm, Pou4f2
